Organism: Caenorhabditis elegans
Source: WormEnrichr library KEGG 2019
Set type: genes taking part in a curated pathway

Genes (87):
- aos-1 (SUMO-activating enzyme subunit aos-1)
- apc-1 (Anaphase-promoting complex subunit 1)
- apc-10 (Anaphase-promoting complex subunit 10)
- apc-11 (Anaphase-promoting complex subunit 11)
- apc-2 (Anaphase-promoting complex subunit 2)
- chn-1 (E3 ubiquitin-protein ligase CHIP)
- cul-1 (Cullin-1)
- cul-2 (Cullin-2)
- cul-3 (Cullin family profile domain-containing protein;Cullin neddylation domain-containing protein;Cullin-3)
- cul-4 (Cullin-4)
- cul-5 (Cullin-5)
- cul-6 (Cullin-6)
- cyn-4 (Peptidyl-prolyl cis-trans isomerase 4)
- ddb-1 (DNA damage-binding protein 1)
- eel-1 (HECT-type E3 ubiquitin transferase)
- elb-1 (Ubiquitin-like domain-containing protein)
- elc-1 (Elongin-C)
- elc-2 (Elongin-C)
- emb-27 (Cell division cycle protein 16 homolog)
- etc-1 (E3 ubiquitin-protein ligase etc-1)
- fzr-1 (Fizzy-related protein homolog)
- gei-17 (E3 SUMO-protein ligase gei-17)
- let-70 (Ubiquitin-conjugating enzyme E2 2)
- lin-23 (F-box domain-containing protein;F-box/WD repeat-containing protein lin-23)
- mat-1 (Cell division cycle protein 27 homolog)
- mat-3 (Cell division cycle protein 23 homolog)
- mel-26 (Protein maternal effect lethal 26;Protein roadkill)
- oxi-1 (Ubiquitin-protein ligase E3B)
- pdr-1 (E3 ubiquitin-protein ligase parkin;RBR-type E3 ubiquitin transferase;Ubiquitin-like domain-containing protein)
- prp-19 (Pre-mRNA-processing factor 19)
- rbx-1 (RING-box protein 1)
- rbx-2 (RING-box protein 2)
- rfl-1 (NEDD8-activating enzyme E1 catalytic subunit)
- sel-10 (F-box/WD repeat-containing protein sel-10)
- sel-11 (E3 ubiquitin-protein ligase hrd-1)
- siah-1 (E3 ubiquitin-protein ligase siah-1)
- skpt-1 (F-box domain-containing protein)
- skr-1 (Skp1-related protein)
- skr-10 (Skp1-related protein)
- skr-12 (Skp1-related protein)
- skr-13 (Skp1-related protein)
- skr-14 (Skp1-related protein)
- skr-15 (Skp1-related protein)
- skr-16 (Skp1-related protein)
- skr-17 (Skp1-related protein)
- skr-18 (Skp1-related protein)
- skr-19 (Skp1-related protein)
- skr-2 (Skp1-related protein)
- skr-20 (Skp1-related protein)
- skr-21 (SKP1 component POZ domain-containing protein)
- skr-3 (Skp1-related protein)
- skr-4 (Skp1-related protein)
- skr-5 (Skp1-related protein)
- skr-6 (Skp1_POZ domain-containing protein)
- skr-7 (Skp1-related protein)
- skr-8 (Skp1-related protein)
- skr-9 (Skp1-related protein)
- sli-1 (E3 ubiquitin-protein ligase CBL)
- such-1 (Suppressor of spindle checkpoint defect 1)
- uba-1 (E1 ubiquitin-activating enzyme)
- uba-2 (SUMO-activating enzyme subunit uba-2)
- ubc-1 (Ubiquitin-conjugating enzyme E2 1)
- ubc-12 (NEDD8-conjugating enzyme ubc-12)
- ubc-13 (Ubiquitin-conjugating enzyme E2 13)
- ubc-14 (Ubiquitin-conjugating enzyme E2 G2)
- ubc-15 (UBC core domain-containing protein;UBIQUITIN_CONJUGAT_2 domain-containing protein;Ubiquitin-conjugating enzyme E2 J2)
- ubc-16 (Ubiquitin-conjugating enzyme E2 W)
- ubc-17 (putative ubiquitin-conjugating enzyme protein 17)
- ubc-18 (Ubiquitin-conjugating enzyme E2 ubc-18)
- ubc-20 (UBC core domain-containing protein)
- ubc-21 (Ubiquitin-conjugating enzyme E2 21)
- ubc-22 (UBiquitin Conjugating enzyme)
- ubc-24 (UBC core domain-containing protein)
- ubc-25 (Ubiquitin-conjugating enzyme E2 25)
- ubc-26 (Ubiquitin-conjugating enzyme E2 J2)
- ubc-3 (UBC core domain-containing protein;UBIQUITIN_CONJUGAT_2 domain-containing protein)
- ubc-6 (UBC core domain-containing protein)
- ubc-7 (putative ubiquitin-conjugating enzyme E2 7)
- ubc-8 (UBC core domain-containing protein)
- ubc-9 (SUMO-conjugating enzyme UBC9)
- ubr-5 (E3 ubiquitin-protein ligase UBR5)
- uev-2 (UBC core domain-containing protein)
- ufd-2 (Ubiquitin conjugation factor E4 ufd-2)
- vhl-1 (von Hippel-Lindau tumor suppressor homolog)
- wwp-1 (E3 ubiquitin-protein ligase wwp-1)
- Y48G1C.12 (Anaphase-promoting complex subunit 10)
- Y92H12A.2 (E3 ubiquitin-protein ligase;HECT-type E3 ubiquitin transferase)

Gene set: Ubiquitin mediated proteolysis
